Organism: Rattus norvegicus
Source: Rat Genome Database disease ontology annotations
Evidence codes: ISO sequence orthology

Genes annotated directly (1):
- Gabbr1 (gamma-aminobutyric acid type B receptor subunit 1): ISO from OMIM; ISO from ClinVar PMID:25741868

Disease: NEURODEVELOPMENTAL DISORDER WITH LANGUAGE DELAY AND VARIABLE COGNITIVE ABNORMALITIES
This disease is a phenotypically heterogeneous neurologic disorder. Affected individuals may show early motor delay, speech and language delay, impaired intellectual development, learning disabilities, and/or behavioral abnormalities, although the severity and manifestations vary widely. Repetitive behavior and sleep difficulties are commonly present.
Identifier: DOID:9008326
Synonyms: NEDLC
Parent terms: is a Neurodevelopmental Disorders; is a Language Development Disorders
